# Overriding Aorta

Organism: Homo sapiens
Source: Rat Genome Database disease ontology annotations
Evidence codes: IAGP association of genotype and phenotype

Genes annotated directly (3):
- DDX3X (DEAD-box helicase 3 X-linked): IAGP from ClinVar PMID:25741868
- FGFR2 (fibroblast growth factor receptor 2): IAGP from ClinVar PMID:10067911
- PTPN11 (protein tyrosine phosphatase non-receptor type 11): IAGP from ClinVar PMID:11992261

Further genes annotated to more specific terms (70):
- ACTN2 (actinin alpha 2)
- AMOTL1 (angiomotin like 1)
- ANKRD11 (ankyrin repeat domain 11)
- APOB (apolipoprotein B)
- BMP10 (bone morphogenetic protein 10)
- BMP7 (bone morphogenetic protein 7)
- CAMK2A (calcium/calmodulin dependent protein kinase II alpha)
- CFC1B (cryptic, EGF-CFC family member 1B)
- CHD7 (chromodomain helicase DNA binding protein 7)
- CHD8 (chromodomain helicase DNA binding protein 8)
- CITED2 (Cbp/p300 interacting transactivator with ED-rich tail 2)
- CRELD1 (CRELD disulfide isomerase 1)
- CTNNB1 (catenin beta 1)
- DNAH5 (dynein axonemal heavy chain 5)
- DOCK1 (dedicator of cytokinesis 1)
- EP300 (EP300 lysine acetyltransferase)
- EPHB4 (EPH receptor B4)
- FGF8 (fibroblast growth factor 8)
- FLNA (filamin A)
- FLNC (filamin C)
- FLT4 (fms related receptor tyrosine kinase 4)
- FOXC1 (forkhead box C1)
- FOXC2 (forkhead box C2)
- FOXH1 (forkhead box H1)
- GATA4 (GATA binding protein 4)
- GATA5 (GATA binding protein 5)
- GATA6 (GATA binding protein 6)
- GDF1 (growth differentiation factor 1)
- GJA1 (gap junction protein alpha 1)
- GJA5 (gap junction protein alpha 5)
- HAND2 (heart and neural crest derivatives expressed 2)
- HDAC2 (histone deacetylase 2)
- HEY2 (hes related family bHLH transcription factor with YRPW motif 2)
- HIRA (histone cell cycle regulator)
- INVS (inversin)
- IRX4 (iroquois homeobox 4)
- ITSN1 (intersectin 1)
- JAG1 (jagged canonical Notch ligand 1)
- KAT7 (lysine acetyltransferase 7)
- KDM1A (lysine demethylase 1A)
- KDR (kinase insert domain receptor)
- KIF1A (kinesin family member 1A)
- KMT2D (lysine methyltransferase 2D)
- MAP3K7 (mitogen-activated protein kinase kinase kinase 7)
- MED13L (mediator complex subunit 13L)
- MKS1 (MKS transition zone complex subunit 1)
- MT-CO1 (mitochondrially encoded cytochrome c oxidase I)
- MT-CO2 (mitochondrially encoded cytochrome c oxidase II)
- MT-CO3 (mitochondrially encoded cytochrome c oxidase III)
- MTHFD1 (methylenetetrahydrofolate dehydrogenase, cyclohydrolase and formyltetrahydrofolate synthetase 1)
- MTHFR (methylenetetrahydrofolate reductase)
- MYBPC3 (myosin binding protein C3)
- NIPBL (NIPBL cohesin loading factor)
- NKX2-5 (NK2 homeobox 5)
- NOTCH1 (notch receptor 1)
- NRP1 (neuropilin 1)
- NTF3 (neurotrophin 3)
- OVOL2 (ovo like zinc finger 2)
- PHC1 (polyhomeotic homolog 1)
- PMS2 (PMS1 homolog 2, mismatch repair system component)
- ROBO1 (roundabout guidance receptor 1)
- SALL1 (spalt like transcription factor 1)
- SLC39A14 (solute carrier family 39 member 14)
- SMARCA4 (SWI/SNF related BAF chromatin remodeling complex subunit ATPase 4)
- TAF1 (TATA-box binding protein associated factor 1)
- TBX1 (T-box transcription factor 1)
- TBX20 (T-box transcription factor 20)
- TPM1 (tropomyosin 1)
- ZFPM2 (zinc finger protein, FOG family member 2)
- ZMYM2 (zinc finger MYM-type containing 2)

Identifier: DOID:9006735
Synonyms: dextraposition of aorta
Parent terms: is a aortic disease
Child terms with annotated genes: tetralogy of Fallot (71)
